Organism: Gallus gallus
Source: miEAA, GO Annotations indirect mature

microRNAs (1):
gga-miR-221-3p

microRNA set: heart valve development (GO:0003170)
